Gene set: Reston ebolavirus nucleoprotein (gene: NP)
Species: Homo sapiens
Database: Enrichr library Virus-Host PPI P-HIPSTer 2020
Set type: human proteins that interact, or are predicted to interact, with a virus or viral protein
Resource: http://phipster.org/

Genes (14):
- SRC (SRC proto-oncogene, non-receptor tyrosine kinase)
- YWHAZ (tyrosine 3-monooxygenase/tryptophan 5-monooxygenase activation protein zeta)
- STAT1 (signal transducer and activator of transcription 1)
- YWHAE (tyrosine 3-monooxygenase/tryptophan 5-monooxygenase activation protein epsilon)
- ATM (ATM serine/threonine kinase)
- YWHAH (tyrosine 3-monooxygenase/tryptophan 5-monooxygenase activation protein eta)
- GRB2 (growth factor receptor bound protein 2)
- YWHAQ (tyrosine 3-monooxygenase/tryptophan 5-monooxygenase activation protein theta)
- YWHAB (tyrosine 3-monooxygenase/tryptophan 5-monooxygenase activation protein beta)
- SFN (stratifin)
- YWHAG (tyrosine 3-monooxygenase/tryptophan 5-monooxygenase activation protein gamma)
- STAT3 (signal transducer and activator of transcription 3)
- CLTC (clathrin heavy chain)
- ARHGEF4 (Rho guanine nucleotide exchange factor 4)
